Kinase: RIPK1 (receptor interacting serine/threonine kinase 1)
Organism: Homo sapiens
Source: KEA3, HIPPIE library
Content: binding partners from HIPPIE

Interacting proteins (124):
- IKBKG (inhibitor of nuclear factor kappa B kinase regulatory subunit gamma)
- TNFAIP3 (TNF alpha induced protein 3)
- RPL23 (ribosomal protein L23)
- XIAP (X-linked inhibitor of apoptosis)
- KHDRBS1 (KH RNA binding domain containing, signal transduction associated 1)
- ZFAND5 (zinc finger AN1-type containing 5)
- CDC42BPB (CDC42 binding protein kinase beta)
- EGLN3 (egl-9 family hypoxia inducible factor 3)
- ATG7 (autophagy related 7)
- CCDC50 (coiled-coil domain containing 50)
- BIRC3 (baculoviral IAP repeat containing 3)
- TRAF6 (TNF receptor associated factor 6)
- RNF11 (ring finger protein 11)
- UBE2V1 (ubiquitin conjugating enzyme E2 V1)
- TUBB4A (tubulin beta 4A class IVa)
- HSP90AB1 (heat shock protein 90 alpha family class B member 1)
- SQSTM1 (sequestosome 1)
- DNAJA1 (DnaJ heat shock protein family (Hsp40) member A1)
- TGFBR2 (transforming growth factor beta receptor 2)
- XPO1 (exportin 1)
- DAXX (death domain associated protein)
- TNFRSF10B (TNF receptor superfamily member 10b)
- CAD (carbamoyl-phosphate synthetase 2, aspartate transcarbamylase, and dihydroorotase)
- PTK2 (protein tyrosine kinase 2)
- CARD6 (caspase recruitment domain family member 6)
- TNFRSF25 (TNF receptor superfamily member 25)
- PRKCI (protein kinase C iota)
- RNF31 (ring finger protein 31)
- CLIP3 (CAP-Gly domain containing linker protein 3)
- YOD1 (YOD1 deubiquitinase)
- ZBP1 (Z-DNA binding protein 1)
- MAP3K3 (mitogen-activated protein kinase kinase kinase 3)
- SLC25A5 (solute carrier family 25 member 5)
- ERN1 (endoplasmic reticulum to nucleus signaling 1)
- TRADD (TNFRSF1A associated via death domain)
- ANGPTL8 (angiopoietin like 8)
- MLF1 (myeloid leukemia factor 1)
- TCAM1P (testicular cell adhesion molecule 1, pseudogene)
- RFFL (ring finger and FYVE like domain containing E3 ubiquitin protein ligase)
- NTAN1 (N-terminal asparagine amidase)
- CASP8 (caspase 8)
- SUMO1 (small ubiquitin like modifier 1)
- MAP3K14 (mitogen-activated protein kinase kinase kinase 14)
- OTUD1 (OTU deubiquitinase 1)
- HSP90AA1 (heat shock protein 90 alpha family class A member 1)
- FGL1 (fibrinogen like 1)
- COX5A (cytochrome c oxidase subunit 5A)
- FAS (Fas cell surface death receptor)
- USP2 (ubiquitin specific peptidase 2)
- MAP3K1 (mitogen-activated protein kinase kinase kinase 1)
- NUMBL (NUMB like endocytic adaptor protein)
- HSPA9 (heat shock protein family A (Hsp70) member 9)
- PIDD1 (p53-induced death domain protein 1)
- NOD2 (nucleotide binding oligomerization domain containing 2)
- TUBA3C (tubulin alpha 3c)
- CHUK (component of inhibitor of nuclear factor kappa B kinase complex)
- TRAF5 (TNF receptor associated factor 5)
- MAP3K5 (mitogen-activated protein kinase kinase kinase 5)
- RNF216 (ring finger protein 216)
- XAF1 (XIAP associated factor 1)
- CA11 (carbonic anhydrase 11 (inactive))
- PRKCZ (protein kinase C zeta)
- UBP1 (upstream binding protein 1)
- TNFRSF10A (TNF receptor superfamily member 10a)
- TRAF2 (TNF receptor associated factor 2)
- MAP3K8 (mitogen-activated protein kinase kinase kinase 8)
- OPTN (optineurin)
- ANXA1 (annexin A1)
- PYCARD (PYD and CARD domain containing)
- UBE2N (ubiquitin conjugating enzyme E2 N)
- PELI1 (pellino E3 ubiquitin protein ligase 1)
- TAB2 (TGF-beta activated kinase 1 (MAP3K7) binding protein 2)
- TRPC4AP (transient receptor potential cation channel subfamily C member 4 associated protein)
- HSCB (HscB mitochondrial iron-sulfur cluster cochaperone)
- TNFRSF1B (TNF receptor superfamily member 1B)
- RIPK1 (receptor interacting serine/threonine kinase 1)
- WDR48 (WD repeat domain 48)
- LTA (lymphotoxin alpha)
- TRAF3 (TNF receptor associated factor 3)
- NFKB1 (nuclear factor kappa B subunit 1)
- EP300 (EP300 lysine acetyltransferase)
- TLR3 (toll like receptor 3)
- CFLAR (CASP8 and FADD like apoptosis regulator)
- TRAF1 (TNF receptor associated factor 1)
- TAB1 (TGF-beta activated kinase 1 (MAP3K7) binding protein 1)
- RRAGD (Ras related GTP binding D)
- TRIM38 (tripartite motif containing 38)
- TAX1BP1 (Tax1 binding protein 1)
- GPX7 (glutathione peroxidase 7)
- ERBB2 (erb-b2 receptor tyrosine kinase 2)
- TNFSF10 (TNF superfamily member 10)
- USP4 (ubiquitin specific peptidase 4)
- HERC2 (HECT and RLD domain containing E3 ubiquitin protein ligase 2)
- MLKL (mixed lineage kinase domain like pseudokinase)
- USP21 (ubiquitin specific peptidase 21)
- PGAM5 (PGAM family member 5, mitochondrial serine/threonine protein phosphatase)
- CASP10 (caspase 10)
- CYLD (CYLD lysine 63 deubiquitinase)
- TNFRSF1A (TNF receptor superfamily member 1A)
- TIMM50 (translocase of inner mitochondrial membrane 50)
- ACTG1 (actin gamma 1)
- RIPK3 (receptor interacting serine/threonine kinase 3)
- CSNK1A1 (casein kinase 1 alpha 1)
- MAP3K7 (mitogen-activated protein kinase kinase kinase 7)
- RBCK1 (RANBP2-type and C3HC4-type zinc finger containing 1)
- HSPA5 (heat shock protein family A (Hsp70) member 5)
- AP1M2 (adaptor related protein complex 1 subunit mu 2)
- EGFR (epidermal growth factor receptor)
- CRADD (CARD and death domain containing adaptor protein)
- RCN2 (reticulocalbin 2)
- DAB2IP (DAB2 interacting protein)
- LRRK2 (leucine rich repeat kinase 2)
- STAT1 (signal transducer and activator of transcription 1)
- CBL (Cbl proto-oncogene)
- CDC37 (cell division cycle 37, HSP90 cochaperone)
- THSD4 (thrombospondin type 1 domain containing 4)
- TNF (tumor necrosis factor)
- RIPK2 (receptor interacting serine/threonine kinase 2)
- HSPA8 (heat shock protein family A (Hsp70) member 8)
- IKBKB (inhibitor of nuclear factor kappa B kinase subunit beta)
- FADD (Fas associated via death domain)
- GHR (growth hormone receptor)
- BIRC2 (baculoviral IAP repeat containing 2)
- ITCH (itchy E3 ubiquitin protein ligase)
